Gene-disease associations from all sources, text mining included, DisGeNET
Organism: Homo sapiens

Primary Graft Dysfunction: ICAM1, IL10, NPY, TNF, IL6
Primary Lateral Sclerosis, Adult, 1: SPG7
Primary Lung Lymphoma: BIRC3, IGH, MALT1
Primary Lung Meningioma: CD34, PGR, S100A1, S100B
Primary Melanocytic Lesion of Meninges: GNAQ
Primary Neurolymphomatosis: MTX1
Primary Parkinsonism or Parkinson's disease: SNCA
Primary Peritonitis: C5, GSK3B, IFNG
Primary Pulmonary Diffuse Large B-Cell Lymphoma: PPL
Primary Raynaud Phenomenon: EDNRA, F2, F8, CCL18, VWF
Primary Supratentorial Neoplasms: PMS2
Primary Thunderclap Headache: SLC20A2
Primary acquired melanosis: BRAF, EZH2, KIT
Primary acquired nasolacrimal duct obstruction: PRL, PIP
Primary adenocarcinoma of colon: BCL2, BCL2L1, BCL10
Primary adenocarcinoma of lung: EGFR
Primary angiitis of the central nervous system: APP, NEFL
Primary atypical pneumonia: SARS1, SARS2, MBL2
Primary bone lymphoma: HTC2, SMUG1
Primary cholangitis: FGF19
Primary combined hyperlipidemia: CETP
Primary cortisol resistance: NR3C1, HSP90AA1
Primary cutaneous diffuse large cell B-cell lymphoma: MS4A1, IGH, MALT1, KRT20
Primary cutaneous gamma-delta T-cell lymphoma: TNFRSF8
Primary erythrocytosis: EPOR
Primary focal hyperhidrosis: AQP5
Primary hepatic neuroendocrine carcinoma: TERT
Primary hypercortisolism: GNAS, PRKACA, PRKAR1A, PDE11A
Primary hyperoxaluria type 2: GRHPR, GLYCTK
Primary hyperoxaluria type III: HOGA1
Primary hypertriglyceridemia: HFE, LPL
Primary hypertrophic cardiomyopathy: MYBPC3
Primary hypomagnesemia (disorder): CLDN16, FXYD2, TRPM6
Primary hypoparathyroidism: PTH, HT
Primary immunodeficiency syndrome due to p14 deficiency: LAMTOR2
Primary intestinal lymphangiectasia: CD55, VEGFC
Primary intraocular non-Hodgkin malignant lymphoma: IL6, IL10
Primary lactase deficiency: LCT
Primary lactose intolerance: FLG
Primary lateral sclerosis juvenile: ALS2, ERLIN2
